SFXN3
Homo sapiens, Enrichr library BioPlex 2017

Set type: proteins that physically interact with the named protein or belong to its complex
Resource: http://bioplex.hms.harvard.edu/

Genes (13):
- LAMP2 (lysosome associated membrane protein 2)
- SLC15A1 (solute carrier family 15 member 1)
- SYP (synaptophysin)
- NUFIP1 (nuclear FMR1 interacting protein 1)
- CLEC4E (C-type lectin domain family 4 member E)
- TARBP2 (TARBP2 subunit of RISC loading complex)
- EDEM2 (ER degradation enhancing alpha-mannosidase like protein 2)
- SCN3B (sodium voltage-gated channel beta subunit 3)
- NRG1 (neuregulin 1)
- TOMM22 (translocase of outer mitochondrial membrane 22)
- TRIM16L (tripartite motif containing 16 like (pseudogene))
- GLMP (glycosylated lysosomal membrane protein)
- PDCD1 (programmed cell death 1)
